Organism: Homo sapiens
Source: Harmonizome dataset GO Biological Process Annotations 2025
Set type: biological process
Association: gene-biological process associations from curated gene annotations
Measurement: association by literature curation

Genes (8):
RICTOR, SYAP1, PINK1, MTOR, MAPKAP1, MLST8, PRR5, PRR5L

Gene list: TORC2 signaling
A series of intracellular molecular signals mediated by TORC2; TOR (rapamycin-insensitive companion of TOR) in complex with at least Rictor (regulatory-associated protein of TOR), or orthologs of, and other signaling components. (Gene Ontology, GO_0038203)
Link: http://amigo.geneontology.org/amigo/term/GO:0038203
